microRNA set: mir-1243
Organism: Homo sapiens
Source: miEAA, miRBase Family precursor

microRNAs (1):
hsa-mir-1243
